# Vulvar Vestibulitis

Organism: Homo sapiens
Source: DisGeNET, all sources
Class: Disease or Syndrome

Score below 0.1, mostly text-mined (11):
- MBL2 (mannose binding lectin 2)
- AR (androgen receptor)
- ESR1 (estrogen receptor 1)
- GCH1 (GTP cyclohydrolase 1)
- IL1RN (interleukin 1 receptor antagonist)
- PTGS2 (prostaglandin-endoperoxide synthase 2)
- REN (renin)
- MBL3P (mannose-binding lectin family member 3, pseudogene)
- CHPT1 (choline phosphotransferase 1)
- DHDDS (dehydrodolichyl diphosphate synthase subunit)
- NLRP3 (NLR family pyrin domain containing 3)

UMLS: C0269084
